Relations of Homo sapiens WFDC1 in curated interaction databases, through Pathway Commons

WFDC1 interacts with EZR (IntAct/BioGRID) [PMID 21988832]; FOSL1 (IntAct/BioGRID) [PMID 21988832]; KLHL8 (BioGRID) [PMID 33961781]; LRP2 (BioGRID) [PMID 33961781]; MOV10 (BioGRID) [PMID 22658674]; NXF1 (BioGRID) [PMID 22658674]; OCM (BioGRID) [PMID 33961781]; RAB40B (IntAct/BioGRID) [PMID 21988832]; RBM14 (BioGRID) [PMID 33961781]; TPP2 (BioGRID) [PMID 33961781]; XRCC2 (IntAct/BioGRID) [PMID 21988832]; ZNF677 (IntAct/BioGRID) [PMID 21988832].